PMC11354764__F1
Homo sapiens, Harmonizome dataset PFOCR Pathway Figure Associations 2024

Insulin signaling pathway (Pathway Figure Optical Character Recognition, )

Study: PMC11354764
Link: https://pfocr.wikipathways.org/figures/PMC11354764__F1.html
Set type: pathway
Association: protein-pathway associations extracted from figures in published literature
Measurement: association by literature curation

Genes (7):
RHEB, CRK, TSC2, GRB2, IRS1, BAD, CBL
